microRNA set: AAAGAAU
Species: Homo sapiens
Database: miEAA, miRBase Seed family mature

microRNAs (1):
- hsa-miR-186-5p
